Organism: Homo sapiens
Source: Probes & Drugs

Targets (6):
- MEN1 (menin 1): biochemical pActivity 4.55
- RELA (RELA proto-oncogene, NF-kB subunit): cellular pActivity 4.42
- NFKB2 (nuclear factor kappa B subunit 2): cellular pActivity 4.42
- KMT2A (lysine methyltransferase 2A): biochemical pActivity 4.55
- RORC (RAR related orphan receptor C): biochemical pActivity 4.7
- NFKB1 (nuclear factor kappa B subunit 1): cellular pActivity 4.42

Compound: HOMOBUTEIN
